SKCO1
Homo sapiens, Harmonizome dataset CCLE Cell Line Gene Expression Profiles

disease: colorectal adenocarcinoma (colon primary) (Cell Line Ontology, CLO_0009035)

Set type: cell line
Association: gene-cell line associations by differential expression of gene across cell lines
Measurement: gene expression by microarray

High expression (333):
CABIN1, DUSP18, SNRPD3, ZBTB7C, CAPN9, SNX32, FBXO34, SMCHD1, KDM7A, SMAD2, LOC100652768, MIF, MRPS35, DDT, NAA30, GNPNAT1, PF4, MLH3, BCR, SPINK4, LINC00543, CEP76, MYO5B, DCTN6, CIMIP2C,
LEPROTL1, PSTPIP2, LMBR1, PDIA4, PUS7, ACOX1, KRT12, DNAAF2, CLOCK, UGT1A8, KIAA1671, RPS6, GNE, CTSE, KLHL3, GTF2E2, FBXW4P1, DLEC1, CBLN4, MUC12, ATXN7L1, LOC145474, NEMF, HEPH, CHCHD10,
ACAA1, PLA2G10, CDC42BPA, NAT9, ZNF786, SLC35D1, FSIP2, VILL, TENT5D, C9orf85, BAG5, PHGR1, CNNM4, CEACAM5, NT5C, ZNF3, ANKRD30BL, GAK, NAPEPLD, KCNK10, EPHA1, C3orf85, TJP2, TBC1D10A, CXCL3,
EPHB4, HDHD2, AKAP5, PLEKHH1, PLA2G2A, KCNJ2-AS1, TRAPPC14, GDPD3, SPATA12, FAM135A, DRD1, ANKRD22, SEMG1, DLD, SARAF, RETNLB, ARK2N, OVOL2, KRT20, GPX2, MUC3A, ABCB8, PRPF39, LNX2, SYNJ2BP,
POP1, LLGL2, FFAR4, TPRXL, RAP2A, MRPL52, AXDND1, WNT11, ENGASE, C5orf47, IYD, ATP5MF, ARMC10, ALDH2, HOMEZ, PIK3C2B, GSKIP, MRPL58, SPATA7, STK38L, LINC01555, HPDL, DNAJC15, PTGER2, SAMD13,
CREG2, TSEN2, TNPO3, PLEKHS1, AP1G2, KIAA1549, PITPNB, HS3ST5, RAPGEFL1, ZBTB1, SACK1H, KLHL42, CCDC190, ARHGEF39, ZBTB42, CA13, SKIL, LRATD1, SYTL4, TTPA, SIPA1L1, SPECC1L, STAMBPL1, CANT1, UTP20,
SRGAP3, DNAJC2, PIP5K1B, ARMC7, GABRR3, POP7, HYAL4, PMPCB, CST1, TBXAS1, ARHGAP39, CD300LD-AS1, GUCD1, SLC22A2, L2HGDH, SMAD4, NTRK2, PANK1, ELF3, ARID4A, WIF1, SEMA5A, SULT1B1, ISX, ATP5F1A,
C2CD4A, NUDT2, MSH3, PCCA, TRIP6, CARS2, SYNPR, CLDN18, POLD3, GALNT6, GIGYF1, GGH, RBM25, ACTG1, KCNJ2, BMP4, ERN2, SLC22A3, DNAJC1, CCDC146, SLIRP, CDH17, SLC2A12, WASL, BIK,
PPP1R9A, SMCR5, ARHGAP6, RC3H1, SETD3, CNGA1, CYP3A5, IQCF1, TCN1, OXGR1, IFNE, FXN, KCNE3, PLEKHG3, NOX1, KLHDC10, NXNL2, PRSS3, BCL2L14, LOC146513, TRAV12-1, ELAC1, IL1RN, CBLC, CAAP1,
SPACA3, LRP2, CEMIP2, HAPLN2, PLPP6, ACP6, ABHD17C, MYH4, ARHGAP5, MYBPC1, CAPZA2, UNC13B, LRP5L, GCOM1, TM7SF3, LGALS4, SMAD7, OTUB2, SLC44A3, INSC, SLC39A9, CEACAM1, IL1R2, PSMA3-AS1, DNAAF4,
REN, ARHGEF5, GSDMB, HMGCS2, PRR15L, RAP2B, PRKCI, SPINK7, IL33, CCNK, JRKL, MAP7D2, USP12, FER1L4, VTI1B, MUC5AC, FXYD4, CCDC83, CAPN8, SYPL1, ARF5, PNPLA8, RUNDC1, CDC42BPB, MUC2,
ZBTB25, LGMN, GALNT11, SLC33A2, BMP7, RHCG, RNF149, MORC4, CIPC, CCL24, PKDREJ, TLNRD1, CCSER1, MFSD8, COG5, STYX, PLAA, RFK, CATSPERB, MLEC, SMAGP, SLC27A2, MYO15B, DCUN1D2, LGR6,
IER3IP1, PGM2L1, CMTM6, PREP, SNORA74A, ZNF746, ZDHHC11, UBXN8, FRAS1, CIMAP2, AP5M1, CUX1, GUCA2A, SLC26A9, MAN2C1, MYH1, CCDC68, SH3BGRL2, TMEM260, CUL4A, TFF1, ADGB, MST1R, NOM1, APOF,
TOGARAM1, SSBP1, ACTRT3, SLC37A1, KMT2E, SLC67A2, TRIM65, TMPRSS5

Low expression (190):
GABARAPL2, PAGE1, MAD2L2, TERF2IP, C21orf91, PLXDC2, DUSP13B, STMN1, TMEM170A, LOC339352, LONRF1, CCDC126, TMEM116, SIL1, FAM186B, FAM220A, ZFP1, MC5R, UTRN, AP1M1, RNF130, BBS9, SH3GL2, ZC2HC1A, ZNF175,
SIGLEC17P, KARS1, KBTBD2, RPA3, ZNF700, TRNAU1AP, EPOR, SLC35F1, AP2M1, KLHL7, PNRC2, FLJ37201, RNF216, CSHL1, CERK, ZNF471, GARIN6, TOMM7, TMEM222, CYB5R3, GOLGA2, MYF6, TPGS2, LRRC8C-DT, SMARCA2,
ANKRD54, SLC66A2, CWC25, ARHGAP15, RBL1, ZCWPW1, ZHX3, SNAPC2, TNS2, APOBEC2, TRAV17, ENO1, DRG1, LOC100507487, BTNL2, ECI2, MRPS10, FZD1, ACTB, PLAC4, PCDH19, SIRT4, RNH1, GLTPD2, HYCC1,
CCM2, HCG22, RTTN, CTRC, CTNNA1, SSBP2, CDKN2D, CCL16, ZFAND2A, ZBTB40, MFN2, CSNK1D, C1QL1, C9orf78, FER, HLA-DMA, VPS35L, NEDD4, GLG1, NUDCD3, PALS2, SNX8, MT1M, GABRA4, ATP10D,
PHF13, MEPE, TEX44, RTEL1-TNFRSF6B, PPM1K, ZER1, TOR1B, FRS3, HMGCLL1, MALSU1, POLDIP3, NRROS, TRANK1, LTK, PJA2, AGA, TBL1X, DAXX, WWC3, MC2R, SNTA1, MSRA, MVK, QPCTL, RPP40,
LY6E, HTR1D, LRIT1, ELMOD3, LRRC52, PANK4, SPACDR, GPR143, SCAMP2, LYSMD2, FBXO7, NEU3, GKAP1, FN3KRP, UCK1, MSANTD1, SRY, GNB5, HOXC5, LOC100507156, KLHL36, TMEM25, COMMD1, APOBEC3D, CKLF,
KIAA1210, ING4, CALML3, AAR2, CBX6, OR1Q1, SPRR2G, TIMM21, SNX17, SIRT2, LOC100129098, SLC31A2, PHF20, URM1, SLC8A2, SNX19, FRMD6-AS1, LMF2, NDUFA6, SRSF4, HCG27, APOBEC3A, PRKACA, C9orf50, BTF3P11,
RNF166, COL8A2, DYRK1B, MOCS2, TBCD, HLA-DMB, TTLL1, CMC2, FOXN3, UBE2L6, TMEM145, PRL, LEPR, MORC2, DPM2
